Organism: Homo sapiens
Source: Human Phenotype Ontology gene annotations

Genes with this phenotype in their diseases (1):
- RPIA (ribose 5-phosphate isomerase A): ribose-5-P isomerase deficiency (OMIM:608611)

Phenotype: Increased CSF ribitol concentration
The concentration of ribitol in the cerebrospinal fluid is above the upper limit of normal.
Identifier: HP:0410071
Synonyms: Increased level of ribitol in cerebrospinal fluid
Parent terms: is a Abnormal CSF metabolite concentration
